RNA N6-methyladenosine methyltransferase complex
Bos taurus, Gene Ontology annotations

A RNA methyltransferase complex that catalyzes the post-transcriptional methylation of adenosine to form N6-methyladenosine (m6A). In budding yeast, the MIS complex consists of Mum2p, Ime4p and Slz1p. In vertebrates, the complex consists of METTL3, METTL14 and associated components WTAP, ZC3H13, VIRMA, CBLL1/HAKAI and in some cases of RBM15 (RBM15 or RBM15B).

Identifier: GO:0036396
Synonyms: Mum2, Ime4, and Slz1 complex; WMM complex
Parent terms: is a methyltransferase complex
Aspect: cellular component
Evidence codes: IBA biological aspect of ancestor; IEA electronic annotation; ISS sequence or structural similarity

Genes annotated directly (4):
- METTL14 (methyltransferase 14, N6-adenosine-methyltransferase non-catalytic subunit): part of, ISS; IBA; IEA
- METTL3 (methyltransferase 3, N6-adenosine-methyltransferase complex catalytic subunit): part of, IBA; IEA
- VIRMA (vir like m6A methyltransferase associated): colocalizes with, IEA | part of, IBA; IEA
- WTAP (WT1 associated protein): part of, IBA; IEA

Genes annotated directly: part of, IEA (5):
CBLL1, METTL4, METTL5, RBM15, RBM15B
